Relations of Homo sapiens RRP9 in curated interaction databases, through Pathway Commons

RRP9 interacts with ACE2 (BioGRID) [PMID 36057605]; ATF1 (BioGRID) [PMID 29884807]; ATG16L1 (BioGRID) [PMID 30196744]; BIRC3 (BioGRID) [PMID 30948266]; C7orf50 (BioGRID) [PMID 33961781]; CCNF (BioGRID) [PMID 33729478]; CHCHD1 (BioGRID) [PMID 32877691]; CHMP4B (BioGRID) [PMID 31586073]; CIT (BioGRID) [PMID 31586073]; CSNK2A1 (IntAct/BioGRID) [PMID 22113938]; CUL7 (BioGRID) [PMID 24711643]; DCAF13 (BioGRID) [PMID 26344197, 29499938]; DCPS (BioGRID) [PMID 29478914]; DDRGK1 (BioGRID) [PMID 32807901]; DHX30 (BioGRID) [PMID 33961781]; DHX9 (BioGRID) [PMID 33961781]; DNAJC8 (BioGRID) [PMID 33957083]; DOCK6 (BioGRID) [PMID 33961781]; DOT1L (BioGRID) [PMID 35850772]; ECT2 (BioGRID) [PMID 31586073]; EED (IntAct/BioGRID) [PMID 26496610]; ENG (IntAct/BioGRID) [PMID 31540324]; ERCC8 (BioGRID) [PMID 33961781]; ESR1 (IntAct/BioGRID) [PMID 31527615]; FBL (IntAct/BioGRID) [PMID 26186194, 28514442, 29568061, 33961781, 35271311].
RRP9 interacts with FOXA1 (BioGRID) [PMID 27926873]; FUS (BioGRID) [PMID 29884807]; GPATCH4 (BioGRID) [PMID 33961781]; GRSF1 (BioGRID) [PMID 32877691]; H2AB2 (BioGRID) [PMID 33961781]; H2AB3 (BioGRID) [PMID 33961781]; H2AX (BioGRID) [PMID 33961781]; H4C1 (BioGRID) [PMID 30804502]; H4C11 (BioGRID) [PMID 30804502]; H4C12 (BioGRID) [PMID 30804502]; H4C13 (BioGRID) [PMID 30804502]; H4C14 (BioGRID) [PMID 30804502]; H4C15 (BioGRID) [PMID 30804502]; H4C16 (BioGRID) [PMID 30804502]; H4C2 (BioGRID) [PMID 30804502]; H4C3 (BioGRID) [PMID 30804502]; H4C4 (BioGRID) [PMID 30804502]; H4C5 (BioGRID) [PMID 30804502]; H4C6 (BioGRID) [PMID 30804502]; H4C8 (BioGRID) [PMID 30804502]; H4C9 (BioGRID) [PMID 30804502]; HECW2 (BioGRID) [PMID 24163370]; HMGN5 (BioGRID) [PMID 26344197]; HNF4A (BIND) [PMID 14988562]; IFI16 (BioGRID) [PMID 25693804].
RRP9 interacts with IMP3 (BioGRID) [PMID 26344197]; KIF14 (BioGRID) [PMID 31586073]; KIF20A (BioGRID) [PMID 31586073]; KRR1 (BioGRID) [PMID 33961781]; LARP7 (BioGRID) [PMID 26725010, 29845934]; LIN28A (BioGRID) [PMID 24778252, 33961781]; LMNA (IntAct/BioGRID) [PMID 30021884]; MAP2K1 (IntAct/BioGRID) [PMID 31980649]; MAX (BIND) [PMID 12808131]; MRM3 (BioGRID) [PMID 35831314]; MYC (BIND/BioGRID) [PMID 12808131, 35013218, 36424410]; MYCN (BioGRID) [PMID 35013218]; NES (IntAct/BioGRID) [PMID 26496610]; NOL11 (BioGRID) [PMID 33961781]; NOL6 (BioGRID) [PMID 26344197]; NOP56 (IntAct/BioGRID) [PMID 30021884, 33961781]; NOP58 (BioGRID) [PMID 33961781, 35271311]; NR2C2 (BioGRID) [PMID 30463901]; NR4A1 (BioGRID) [PMID 33087562]; NUDC (BioGRID) [PMID 33961781]; NUPR1 (BioGRID) [PMID 32780723]; OBSL1 (BioGRID) [PMID 24711643]; PHAX (BioGRID) [PMID 33961781]; PPAN (IntAct/BioGRID) [PMID 28514442]; PPARG (BioGRID) [PMID 30699358].
RRP9 interacts with PRC1 (BioGRID) [PMID 31586073]; PRKN (BioGRID) [PMID 35256949]; PUM3 (IntAct/BioGRID) [PMID 26344197, 28514442, 33961781]; PURA (BioGRID) [PMID 33961781]; PWP2 (BioGRID) [PMID 22939629, 26344197]; RAP2A (IntAct/BioGRID) [PMID 18230642, 18624398]; RASA4 (BIND) [PMID 15574333]; RC3H1 (BioGRID) [PMID 30209976]; RC3H2 (BioGRID) [PMID 30209976]; REXO4 (BioGRID) [PMID 33961781]; RPF1 (BioGRID) [PMID 33961781]; RPL18 (BioGRID) [PMID 33961781]; RPL3 (BioGRID) [PMID 33961781]; RPL4 (BioGRID) [PMID 33961781]; RPL5 (BioGRID) [PMID 33961781]; RPS24 (BioGRID) [PMID 34079125]; RRP1B (IntAct) [PMID 20926688]; SERBP1 (BioGRID) [PMID 28695742]; SIRT6 (BioGRID) [PMID 34244565]; SIRT7 (BioGRID) [PMID 22586326, 26867678]; SMURF1 (BIND/BioGRID/HPRD) [PMID 15761153, 34662580]; SNIP1 (BioGRID) [PMID 30404004]; SNORD3A (BioGRID) [PMID 26867678]; SNU13 (BioGRID) [PMID 33961781]; SOX2 (BioGRID) [PMID 34732716].
RRP9 interacts with SRPK2 (IntAct/BioGRID) [PMID 32707033, 33961781]; SSB (BioGRID) [PMID 35271311]; STAU1 (BioGRID) [PMID 29395067]; TAF1 (BIND) [PMID 12808131]; TARBP2 (BioGRID) [PMID 24778252]; TBL3 (BioGRID) [PMID 26344197]; TGS1 (BioGRID) [PMID 33961781]; THOC1 (BioGRID) [PMID 22939629]; THOC5 (BioGRID) [PMID 22939629]; THOC6 (BioGRID) [PMID 22939629]; TRA2A (IntAct/BioGRID) [PMID 26186194, 28514442, 33961781]; TRADD (IntAct/BioGRID) [PMID 30561431]; TRIM67 (BioGRID) [PMID 36215168]; TXNDC9 (BioGRID) [PMID 22939629, 35831314]; UBLCP1 (IntAct/BioGRID) [PMID 30021884]; UTP15 (BioGRID) [PMID 33961781]; UTP18 (BioGRID) [PMID 33961781]; UTP23 (BioGRID) [PMID 33961781]; UTP4 (BioGRID) [PMID 33961781]; UTRN (BioGRID) [PMID 22939629]; VIM (BioGRID) [PMID 22939629]; WDR3 (BioGRID) [PMID 26344197]; WDR36 (BioGRID) [PMID 22939629]; WDR43 (BioGRID) [PMID 33961781]; WDR5 (BioGRID) [PMID 33022573].
RRP9 interacts with WDR75 (BioGRID) [PMID 33961781]; XPC (IntAct/BioGRID) [PMID 34591612]; ZC3H10 (BioGRID) [PMID 33961781]; ZNF346 (BioGRID) [PMID 24778252].